microRNA: mmu-miR-669e-5p
Species: Mus musculus
Database: DIANA-TarBase v9

Targets supported by HITS-CLIP (615):
Rpain, Kdelr1, Tnfsf9, Golph3, Slfn2, Malt1, Rif1, Usp9x, Naa30, Ddx3x, Kdm8, Ipo5, Tbc1d15, Map3k1, Zfp280b, Vps26b, Rimoc1, Hus1, Tnrc6a, Uba6, Dhx40, Pfkfb3, Esyt2, Ldlrap1, Rpl8,
Macf1, Rhoq, Ddx39a, Nfatc3, Tkt, Plcxd2, Eif3c, Ercc1, Specc1l, Rars1, Adnp, Vcpip1, Tpx2, Phlpp2, Tcp1, Skp1, Hexb, Ccr5, Psmd6, Plekha5, Btg1, Serpinf1, Utp4, Pnrc1, Usp24,
Hnrnpa2b1, Zmym2, Ubtf, Washc4, Tnrc6b, Slc25a11, Nup98, Tap2, Pcm1, Ddx6, Huwe1, Aftph, Ankhd1, Zbtb34, Nrde2, Sh3rf1, Irs2, Dgka, Capza2, Zfp639, Tm9sf2, Acp1, Ahctf1, Cggbp1, Stk10,
Psmb8, Aff1, Armc1, Ap1g1, Arhgap12, Tbl1xr1, Spidr, Slc7a1, Ticrr, Wipf1, Rbms1, Rhof, Rab5a, Colgalt1, Hk1, 9530068E07Rik, Mgat1, Mxd1, Myo1g, Exoc5, Fbxo21, Spn, Cacul1, Nup210, Dennd11,
Zfp36l1, Kcnn4, Ddhd1, Slc35e2, Dlgap5, Usp3, Traf2, Fbxw7, Rtcb, Smurf2, Slc10a3, Yipf4, Ktn1, Pdp1, Kmt2e, Pgap3, Mrpl13, Rin3, Eloc, Rhog, H4c4, Syt11, Ppm1g, Rbl1, Larp1,
Acot13, Phf6, Stard4, Uck2, Atm, Rack1, Zfp609, U2af2, Snx3, Prrc2c, Ckap5, Mta1, Cish, Gspt1, Nup155, Dpp4, Exoc4, Lpxn, Tshz1, Lbh, Cs, Zfp622, Itch, Baz1a, Slc71a2,
Itgav, Uba3, St8sia4, Nfu1, Thoc2, Dhx36, Fmnl1, Msi2, Cstf2, Hnrnpr, Smc4, Pdap1, Zfp280d, Zfr, Nr4a2, Slmap, Zfp770, Arl15, Arhgef3, Sbf2, Hspa14, Ilf2, Ncapd3, Ncstn, Supt16,
Gnl2, Paip2, Usp10, Cxxc5, Fbxl3, Slc12a2, H2az2, Sgk1, Hvcn1, Ythdf3, Rbm15b, Fam107b, Pepd, Hmgcr, Cast, Opa1, Ap2s1, Fam174a, Smg6, Sdcbp2, Wee1, Stag2, Arrb1, Setx, Sp3,
Atg3, Topors, Ivns1abp, Zfp738, Slc30a7, Yy1, Ppib, Lrrc8c, Osgin2, Pafah1b1, Gys1, Ago1, Atp8a1, Reps1, Zfp281, Fip1l1, Idh3g, Paxip1, Twf1, Ppp2ca, Rela, Nin, Rab3gap2, Sh3glb1, Ipo7,
Krit1, Vps11, Ubxn2b, B4galt7, Gmds, Dap3, Il12rb2, Zc3hav1, Dusp1, Il4ra, Rnf111, Arf4, Aldoa, Kmt2c, Cdk4, Dicer1, Brd8, Mat2a, Eif4g1, Pnisr, Mynn, Ddx52, Prkcq, Hif1a, Gm45713,
Pip5k1b, Usp47, Sin3a, Inpp5a, Gtf3c3, St3gal1, Canx, Plagl2, Poc1a, H4c14, Ppan, Chd4, Fam3c, Lap3, Ckap2, Nsd1, Odf2, Dr1, Tubgcp2, Cd44, Ywhag, Gfpt1, Add3, Fgfr1op2, Ets1,
Ust, Cbx5, Uba1, Egr2, Dcaf12, Cbr4, Pdk3, Dyrk2, Wdr26, Csnk2a1, Pde2a, B230219D22Rik, Smc3, Zmynd19, Klf6, Htt, Cdkn1b, Krtcap2, Spen, Afg3l2, Rsbn1, Abhd17c, Psmb1, Ptpn2, Cpsf2,
Trappc1, Nr3c1, Psma4, Surf6, Pou2f2, Setd7, Derl2, Celf2, Clpx, Dse, Cd27, Vps13b, Usp34, Agpat4, Skic3, Gbe1, Cops4, Hs2st1, Znrf3, Dnaja2, Arf1, Rock2, Tln1, Pdcd10, Laptm5,
Btaf1, Anxa2, Ghitm, Rere, Ski, Tmem168, Zeb2, Cblb, Rap1gds1, Prpf40a, Slc4a7, Kmt2a, Zfp595, Jade1, Pdzd8, Lrch3, Smarcal1, Kdm5a, Rcor3, Zfp24, Ikbip, Fem1b, Psrc1, Lcp1, Arap2,
Trim33, Hnrnpc, Ripk2, Ak6, Fem1c, Csf1, Nsd3, N4bp2l2, Kdm6a, Dido1, Sh3bgrl3, Syne1, Zfp217, Trappc8, Wbp1l, Clcn3, Nf1, Cenpe, Tmbim6, Tpr, Cnot2, Stat1, Zcchc2, Lcorl, Fbxo32,
Cspp1, Gtpbp8, Arid1a, Ddx1, Sp4, N4bp2l1, Ube2q1, Sirt1, Hnrnpul2, Ndufaf1, Dars1, Smchd1, Mbd6, Atmin, Eef1akmt2, Zfp800, Ddx42, Oxsr1, Eif2ak3, Vim, Anp32a, Herc1, Peli1, Stat4, Glipr2,
2700049A03Rik, Lsm14a, Cpd, Ndufa12, Cdc37, Mapk14, Ccdc15, Brd4, Iqgap1, Usp33, Fndc7, Cul4a, Chmp7, Metap1, Kdm2a, Adamts6, Taok1, Cdk6, Agfg1, Dhcr24, Anapc13, Ahnak, Ptpn6, Pgd, Max,
Dusp22, Relch, Morc2a, Akap13, Ptp4a2, Espl1, Mllt10, Racgap1, Hsp90ab1, Mga, Dhx30, Epcam, Mapre2, Msn, Mknk2, Ppp3r1, Nipbl, Zfp280c, Exosc8, Rb1cc1, Znrf2, Ints1, Tuba4a, Gna13, Nr1h2,
Atr, Snd1, Helb, Lrrc58, Parg, Lyar, Gramd1b, Vav1, Crem, Tiparp, Psmd14, Snx13, Mis18a, Tsc2, Rsbn1l, Rspry1, Rfx3, Vasp, Pcgf3, Srrm2, Lss, Rnf38, Sdhb, Rrm1, Son,
Ube2j1, Dnajc13, Tnrc6c, Top2b, Smpdl3a, Ncapg, G3bp2, Cd5, Prr12, Ppp4r2, Hycc2, Plrg1, Tmem115, Klf7, Secisbp2l, Tbpl1, Jak2, Mms22l, Sptan1, Apip, Prdx4, Eif5, Noc3l, Jak1, Jarid2,
Trrap, Ccnc, Palld, Cemip2, Galnt1, Utrn, Ech1, Galk2, Golt1b, Cap1, Sel1l, Cab39, Dpm1, Cdc42, Cabin1, Bcl6, Arf6, Gfi1, Eif4a2, Zfp871, Cnbp, Upf1, Fyb1, Tmem165, Myc,
Sptbn1, Fbxo11, Actn4, Ptpn7, Casp1, Stat3, Mob4, Brap, Ell2, Pik3ca, Acbd3, Dhx15, Tpi1, Osbpl8, Polr2a, Zfp644, Luc7l2, Kmt2d, Plek, Hspa4, Hipk1, Ankrd17, Mta2, Esf1, Trim24,
Pik3c3, Srsf11, Cep295, Trim23, Dnmt1, Rel, Cox5a, Pcnx1, Zfpl1, Pfn1, Rap1a, Wnk1, Arl6ip5, Lnx2, Rfx5, Exoc6, Grk2, Atp2a2, Dctn2, Tubb5, Nfe2l1, Dpp8, Sesn3, Zbtb1, Lyrm2,
Wasf2, Braf, Map4k2, Gdi2, Gatad2a, Ep300, Vti1b, Ncoa6, Ireb2, Rictor, Tex10, Tmpo, Brca1, Eif2s2, Phip, Mtdh, Oxr1, Plcl2, Igf1r, Med17, Slc37a3, Hcfc1, Txndc9, Acadl, Lyset,
Rap1b, Pi4kb, Smg1, Rab27a, Bcor, Ranbp2, BC005537, Mex3c, Pik3cd, Eri3, Hsp90b1, Zyx, Tet3, Parp14, Trap1
